APOBEC3B (apolipoprotein B mRNA editing enzyme catalytic subunit 3B) (part 2 of 2)
Homo sapiens, TFLink, small- and large-scale evidence

Targets, continued:
GKAP1, FNDC4, PPP1R26, PLA2G6, SYNJ2BP, C19orf33, GLIPR1L1, BTG1, PLCG2, CPAMD8, SPRY3, ATG4D, NUDT22, GOPC, TNNT1, ATG9B, PGP, ARPC4-TTLL3, FBXO34, SLC33A2, DLG5, ZMYND8, STXBP5L, GUK1, NCBP1,
AP3S2, COX6C, RAB27B, SLC9A8, GTF2IRD1, TIGD7, PRC1, SPG21, EXOC3L4, CHLSN, WDR18, RFESD, GLDC, PAFAH1B2, ARPC4, FAM117B, GRHL1, CSH2, SUGP2, CCNYL1, SH2D3C, ANAPC13, TNIP2, THUMPD3, PHLDB3,
ZNF684, DICER1, UBFD1, USF2, NELFB, MGME1, VGLL3, DET1, GPHN, LAMTOR4, ARL16, RMND5B, TEX14, SIX2, GPHRA, SIDT1, NIT1, MYZAP, UBAP2, AP3B2, FHIP1A, MTERF2, TEPSIN, RASSF8, COL21A1,
EIF1B, RTL10, ZBTB39, EML1, SLC11A2, CYB561, ZNF488, HPN, AP4S1, POLE, C1QTNF6, DCUN1D4, C17orf100, ADCK1, PWWP2A, LRP10, ZFP2, GBX2, STMN3, MC1R, H2BC11, ZWINT, PRKRIP1, MEGF9, DKK3,
SBSN, MCM2, HDGF, PTPRH, HNRNPC, NIN, INTS1, ANKLE2, CCDC68, H2BC18, DNAJB11, BRD3OS, DRD1, MSL2, VEGFB, SETD2, DAP, COX5B, SKIL, SHARPIN, COL6A2, ZCCHC8, VMA22, RDX, MAPK8IP3,
CCDC92, MOK, CERK, MISP, ULK1, MAEL, ZNF16, OTUD3, RBSN, TOPBP1, BROX, PLEKHD1, UBTF, DAPK2, IFT57, WSB2, SLC30A4, NAT9, RRAS, CBL, VEPH1, GRAMD4, PTPN21, NUP188, ABCD4,
PRRT1B, EXO1, DNAI4, BRINP3, KLHDC10, PHLDA3, MYO15B, PIP4K2A, CLK4, RNF41, ALG10B, FAM53C, PPP2R5E, WNT16, POFUT3, ZNF669, TXNDC11, SH3PXD2B, MECOM, SOAT2, ELF3, DIPK1B, TOR1A, ELOVL2, CRKL,
PSMD11, CRTC1, SCGB1D2, TMEM219, ERGIC1, YBX1, ADAT3, GNPTG, ST3GAL6, CMIP, UNC5A, CCNQ, MSH5, AVPR1A, SLC16A5, ETV3, PPP1R15A, FBXO21, CEP57L1, ATAD2, CPNE7, OSBPL1A, NCALD, TMEM9B, SNX22,
CRPPA, FAM114A2, TRMT2A, ABLIM2, MRAS, TNNC2, EFNA3, MYO18A, ZNF639, NSL1, DNAH14, SYCP1, ZNF354B, TASOR, ZNF267, ZNF443, USP10, TRIM69, ENTPD8, SH2B3, NEK4, PYROXD2, GRB14, GNS, RAE1,
DUSP15, SAE1, ZNG1C, MAB21L4, TMEM14B, ARHGDIA, GPHA2, OFD1, RSRC1, MACROH2A1, SACM1L, DHX32, GGH, ARHGEF25, SNX30, ADCK2, STAT1, NSD2, CDK20, RPUSD3, TMT1B, RAB6B, CUL3, DUS1L, SETDB1,
SLC4A8, PNPLA2, MGAT4A, SPOCK2, ZBTB45, TNFSF10, B4GALT7, TOP2B, VPS26C, CIZ1, NANP, GNAQ, AURKA, ZSCAN21, CLNK, APP, NDUFB1, KLHL26, BATF, TMSB4X, PRPH2, GLDN, EXOSC9, NR1D2, AP2A2,
BRAF, ODF2, NCOR2, PGF, ACTG1, ISYNA1, NARS2, OVOL1, EDF1, ART4, GATAD1, PLTP, COX19, VAMP4, BIRC7, THOC5, UVSSA, DGAT2, CCDC43, MED31, NYAP1, ATP6V1A, DHFR2, MNX1, GMNN,
GOT1, CHSY1, ZNF646, TBC1D10A, SLC7A6, PIK3AP1, VIRMA, POLE3, FMN1, RPL7A, TIMM29, TIMMDC1, SCAMP4, SLC52A3, ATXN7L3, OS9, GRHPR, IL4R, FOS, SRP9, CELSR1, CLCN7, AREL1, MED24, RRM2,
MAPKAPK2, GFI1B, CCZ1B, EIF2AK1, RPTOR, DPY19L1, GPR176, TRIM46, ENTPD2, MYRF, FBXO31, TAF1D, LAMP1, FYB2, MED17, DUSP13B, TMEM132A, MYL6, SLC39A7, ARFGEF3, PRR15L, EAPP, SLC12A4, OTOP2, TH,
SLC51B, NBPF15, GZF1, GRK4, FAM171A1, BCAS2, ZNF517, SRPK1, EPN1, AZI2, HACE1, ATG10, KPNA2, ASB1, MOCS1, TMEM92, LMCD1, RHEB, REPIN1, RUBCN, USP7, DAPK3, MTHFD2L, PHB1, PYGO2,
IQSEC1, SLC5A6, CSTF1, SQSTM1, RASAL1, XRN1, STK3, YWHAQ, PURG, EMP2, EPOR, BCAT2, PTGR1, SPDL1, TACC2, THOC7, KARS1, NDUFAF3, C1orf216, NR1H3, SYNGR3, PTGER4, BHLHE40, DGKQ, MRPS33,
DNPEP, SEC61A1, ACTB, SLC35A1, TSPEAR, PLCG1, ELOF1, UNC13D, LDB1, APCDD1L, OCIAD1, WWTR1, GRPEL1, APOM, SRGAP3, KRT80, TEKT3, NDC80, USP39, TRIM52, NICOL1, PPP4C, ZNF821, NDUFA2, FLYWCH2,
RAD9A, LHX4, CAMK2N1, COPS7A, PGRMC2, BFSP1, MRPS25, ANKRD33B, MACROD1, PTTG1, SMURF1, PTPRE, MAFK, ZNF467, RGMA, BRD9, MTFR1L, GRIA2, ZNF184, AGPAT2, TCP11L2, TBL1X, ZMAT3, TMC8, FGFR3,
LHFPL6, FBH1, EHD4, EIF2AK4, TTC7A, MYADM, MTMR4, HACL2, TRBV13, PFN4, DDX59, METTL4, DNAH11, ST6GALNAC6, NOB1, RPS6KL1, RABAC1, MRPS14, FAM135A, TACC3, PCDH1, WDR12, CHST15, GALC, NCOA1,
HOXD1, LRRC61, SETD6, BCAS1, EML4, FSTL5, MTA2, WDR90, SKA2, RPP25, ITGAL, CCDC159, CYP1A1, CD63, YIF1B, ALOXE3, KDM3A, VILL, CDCA2, UNC79, ATF1, GET4, UBE2Q1, MIDEAS, LRRC49,
MCAM, MRPL57, BCL3, SNX9, SNAP47, ALDH9A1, HNRNPF, FDXR, KRR1, CC2D1A, CACNG5, POLE2, TMEM63C, TUBB6, BRWD1, ABCB6, LPIN3, RNH1, SLC25A30, TMEM253, CREG2, HAS2, PRPF40B, TSC1, EGFL8,
NUP58, NPY5R, ARID2, RNF207, ICE1, GALM, SCAMP5, LMAN2, DUSP12, KANK1, KCNA1, SLC29A1, FAM120A, SSB, MICB, AMN1, LGALS3BP, WDR62, ATF7-NPFF, NIPSNAP2, MBLAC2, RBM4B, CERS6, STIP1, SLC25A21,
TANGO6, RHOQ, OXNAD1, ZNF726, KCNG3, MAN2A2, SENP5, OTUB1, RBBP8, NINJ1, VEGFA, THTPA, TMPRSS6, NUDT1, PLPPR2, SYNJ2BP-COX16, ITGB2, UBE3C, PCGF1, RAVER1, MINDY4, SLC49A3, COPS4, TTC8, KCNMB4,
SPTAN1, CSTF3, TCEAL2, POLG, LRRC40, RNF157, YTHDF1, DCBLD1, SYNGR2, ATRAID, KRTCAP2, DOCK6, HRK, NMD3, LITAF, ABR, MBTPS1, RGS16, IKZF4, MTRFR, CHD6, OTUD1, RNF139, SLC7A8, KLF4,
CFAP144, CPSF3, PROCA1, PRKAR1B, DENR, LAMB1, TRAF3, USP44, DDAH2, FBXL17, TBC1D2, CLPTM1L, TM2D1, KAT5, RDH10, WHR1, TPM1, TTC5, ATP5PB, SP3, ABTB2, EEFSEC, SLC26A11, CGREF1, RNF26,
ATR, C12orf43, AGK, ACYP1, MTHFD1, HSPA5, SAR1A, DUSP16, RBM12, TPSAB1, OGFR, SMIM7, ROM1, EBAG9, PIAS3, CRBN, CCDC136, DDX20, STK10, SBNO1, TMEM120A, ATPAF1, RPL38, ZC3H14, RPL27A,
NPHS1, DUSP5, GSTZ1, ATP13A1, SYT7, MCM7, PPP4R3B, DENND2C, SSH2, ZNF142, TIGD4, IQCK, CHPT1, HNRNPH1, NRG4, POU2F3, GMDS, DDX18, FARP2, UBA2, ENKD1, HAPLN2, PKD1L2, UBXN1, IFT140,
GPR68, NPAS3, TMTC2, VAV3, MPHOSPH6, MLXIPL, MYG1, PA2G4, RGL3, CIMAP1C, MLKL, ABHD12, NAGK, VSIG10, SMTN, ATP6AP1, KCTD11, LACTB, ROR2, DNAI1, RABGAP1, DNAJB1, ILDR2, RELA, SPATA4,
KREMEN1, NKTR, ESRP1, GOSR2, PTGS2, BTF3L4, CENPK, ORAI2, ERMARD, MCOLN2, CFAP97D2, KRT15, PCED1B, ZNF250, FAM193B, FPGS, TCF7L1, EARS2, CAMK2D, RNASE4, SCNN1B, PLPP6, MUC1, NABP2, SPAG17,
ALDH3B2, TPT1, ERI2, GLRB, MRPS24, C2CD2, PITX1, DNAJB6, PDCD2L, SLC35A5, GRIN2A, RRN3, ZFPM2, CCDC172, BLOC1S3, ITGB7, HDAC7, ZNF618, PRKCD, PET117, SCTR, SNRNP200, LGR6, RNF213, EPHB1,
GADD45GIP1, SLC10A3, UBE3D, NDOR1, IFT38, AGL, WDR17, NUDCD3, BMPER, TCEA2, ZFAND1, B4GALT5, MPHOSPH9, SPINT1, FANCE, ACACA, BRI3, FSTL4, AHI1, PSME1, SETD5, DOC2A, ARG2, MUC6, C16orf86,
SLC41A1, ABCB4, TINAGL1, HDAC11, IKBKG, NCAPD2, ARL6IP4, PAM16, TMEM203, DGKA, SMG5, KCNJ8, KCNH6, PWP1, NFATC2, KRABD2, SERPINA11, KHDRBS3, ZYX, CCDC137, HSCB, ATP6V0A4, KLK4, EHD1, BOP1,
SELENBP1, NDUFS6, LYSET, RNF44, NTN4, HDGFL3, SNX21, TFAP2C, TUBB4B, CANT1, SLC3A2, PFDN4, PRSS56, NIPAL4, EPB41L1, TSPAN31, NKX2-1, NEDD8, ACVR1, CEMP1, TARS2, PLEK2, BRPF1, ALK, RUNX1T1,
RHOBTB3, OSER1, MANEAL, SPSB3, SDHA, FAM227A, PPP1R9B, TRMT61B, POGZ, PCYT2, FDFT1, UCKL1, SND1, KCTD15, GCH1, UBE2V2, ARHGAP5, MDGA2, TTLL4, JAK1, LARP4B, PRICKLE2, NCOA3, RMDN3, TBKBP1,
TATDN1, SKP2, PHYH, CFAP410, PGD, PARP16, WDR41, POLM, TMUB1, TMEM201, SLC13A3, GBA2, RAB7B, PRELID3A, AGXT, FLCN, YIF1A, MRPL36, TMEM243, DNMT3A, RHPN2, LGALS1, NDUFA13, EPHA4, MORF4L1,
UPK3A, ATP1A4, NBEAL1, CSNK1G1, RPS15A, ZNF805, F5, REX1BD, ZBTB38, ASB13, EFCAB10, ACP1, PCBP2, TGFA, GXYLT1, C16orf89, ATG14, INO80C, NEIL2, GET1, GNPAT, POLDIP2, RPS4X, ADGRV1, PMPCA,
LAMTOR2, KHK, SPIRE2, GDAP1, CLCN4, SNRK, LARGE2, ZNF780B, HERC3, DLX1, DPP9, TBC1D9B, SLC38A12, SMPDL3A, TM6SF1, AKR7A2, TSSK6, TMED7, SHBG, LGI4, FAM131A, DEPDC7, SH3RF1, SALL4, CFAP97,
VGLL4, UNKL, MPC2, EVPLL, C5orf58, NDUFS3, DSC2, RPGRIP1, SYT8, PALM, PLAC9, NOL4L, GPR21, SLURP1, YWHAB, PCYT1A, TLCD4-RWDD3, TGFB3, CRABP2, ITGB4, CUEDC1, SLC35H1, LOC730098, RNF144A, PRDM15,
FBXL12, SIRT7, SMARCA2, EIF2AK3, CMYA5, SMG1, ANKRD12, DNAJC25-GNG10, CDK2AP2, CAPN12, FAM20C, FAM185A, PCBP3, MBNL1, LIN52, CT62, SLU7, LAMTOR3, PITPNM1, MARK3, RUFY1, PHF2, CD81, NCEH1, C17orf58,
SEC14L1, SMNDC1, GLUD1, LTBP1, KCNIP4, NCKAP1L, PRR11, KLC2, RARG, FAABTP, ADGRB3, CENPT, DFFA, MTA3, GEMIN6, PTP4A2, ZDHHC5, RPRD2, DBN1, TRAPPC8, TOLLIP, IRF3, FAM131B, SNAP91, MTA1,
FIS1, IRX4, UIMC1, CDC42BPA, YIPF4, HM13, PRSS23, MSRA, WDR77, BCR, SEMA4G, OXLD1, TRIM23, LGALS8, GPR137, MATN2, ZCCHC14, ZNF664, RFWD3, ARL1, SNCA, ALOX15, PPP4R3A, TRIM36, MAD1L1,
GEMIN8, MAPK3, PSMA6, GLRX2, BCAR1, C3orf85, ACACB, IDH3A, ZNF117, PAEP, PERP, PDXK, CUL2, SCD, SLC37A1, PCDHAC1, NPRL3, ACO2, E2F4, DHRS12, ITGB5, ZNF44, DONSON, IGHV3-35, RANGAP1,
ALKBH1, SLC6A15, MROH1, GTF2IRD2B, FSAF1, PKM, LRIG3, BRD2, RIPOR1, PSKH2, KLHDC1, ZNF30, B3GNT4, B3GALNT1, LNP1, PGGHG, PPP1R14B, IL10RA, SORL1, NKAIN3, MROH8, ZHX1-C8orf76, TRIM29, UPF3A, BNC1,
FSTL3, LETMD1, SRPK2, LRFN4, RPL8, MAP3K8, COPG1, POFUT2, SOCS4, BUD23, ZNF19, GALNT11, UQCC3, NSFL1C, EEPD1, BMP4, AHCYL2, WDR4, H2AC21, DCAF13, NFE2L1, CFAP206, HAGH, PRKCE, CYP39A1,
RNF130, SHLD2, CACNB3, EPC1, ITGA3, CCND2, EIF4G1, DGKE, CRIP2, CR2, PSMA2, SDF2L1, GPR139, ARHGAP45, ZHX3, PARP8, H2AX, JADE1, LHFPL2, CIMIP1, UBE2I, DLC1, ARIH1, ZNF432, YPEL1,
TNPO1, SYTL2, ZNF552, HORMAD1, GID8, KYAT1, TEAD2, DCXR, NCAPH, CTDSPL2, PDE4D, RASGEF1C, DTWD1, MT-ND6, RNF215, CDHR2, LSM14A, ABCC11, SCYL1, EML3, MNT, SFXN5, RPS23, PRIM2, ADAMTS17,
SPA17, DCAF6, S100A10, HADH, PGAM1, ATF7, PPP1R1A, FAM13B, EIF4A3, CDC37, HDAC10, NIBAN2, PATL2, THG1L, FKBP15, SDR39U1, SLC38A1, ZNF785, ZNF275, RNF225, MTHFS, PARD6B, FBXO43, PRCP, TVP23B,
ABTB1, LRRC63, JAK2, GFM1, MDK, NSMAF, SREBF1, PPL, JUND, PACS2, RRP36, RBM25, ARHGAP4, GPAA1, NOX5, EMC6, MAF1, MED12L, RAB19, PLEKHO2, MTSS1, PECAM1, MTAP, DPH3, MYLIP,
TOMM70, NT5C, ALS2, MIDN, DGKI, KIF22, AKT2, DNAAF10, GREB1, C2CD3, EP400P1, PTPRJ, CYP2R1, MYO5A, LY6D, EIPR1, SCLT1, SLC17A9, ACAN, TTC39A, ZNF490, CREBBP, NUCB2, CYP19A1, CNOT9,
CKAP4, CA11, DLG3, DBF4, ABHD10, CACFD1, ALDH5A1, TPD52, GALK1, ANKRD11, MAP2K4, BBS9, LOXL3, MTX1, SPO11, ZNF675, EPS8L2, ACADS, ACVR1C, SESN1, CD109, PCNX3, DENND6A, NR3C2, ZNF622,
NBPF1, MITD1, ALG12, SH3BP1, HECW1, TASOR2, ZNF529, PIGT, ZDHHC23, MRC2, MRPL33, KLHDC4, SPATA33, AK2, ANKRD6, EMC3, KCNV1, ZNF696, PROS1, ZFP36L1, ZSWIM4, MPIG6B, COMMD10, FKBP4, ACO1,
TMEM131, CPNE1, XXYLT1, UNC119, COX4I1, CPEB2, LTB4R2, NPC1, COQ6, NLGN2, IDS, SCN4B, SNTB1, ZNF211, ARHGEF7, KCNG1, MAP3K10, PIH1D1, PLXNB3, FJX1, NUDCD2, RNF14, RGS5, TRAPPC2L, TINF2,
FRMD8, ERBB2, HLTF, CEP15, SAMD13, TTC21A, ST6GALNAC4, SMARCAD1, LRRC37A3, EFCAB6, CORO1A, C19orf73, RASL10B, NELFCD, CRTC2, SH3YL1, TDG, WDR54, ANKIB1, HK1, EDARADD, LARP1, SLC28A3, MPC1, PSMB7,
CDC42EP1, TRAPPC2, ZNF300, TWSG1, HSPA2, BAIAP2L1, IL15, PELI3, TPI1, MIGA2, BBS2, VTCN1, PCK2, AMMECR1, UCK1, SLC19A3, SLC9A5, CGN, CABP2, NBPF11, DRG1, THUMPD2, DERL1, BMPR1B, IKBKB,
PAQR4, TEDC1, SOCS2, EIF2B4, CHURC1, PYCR3, SLC38A10, CORO1C, PEA15, ENTREP3, PDHB, SEPTIN9, NTMT1, NEK9, SEMA5B, POLR2H, GRAMD2B, HMGCLL1, RPLP0, FAM20A, ADGRG1, DNAJC10, MZT2A, KCNH2, RGS10,
SDC2, NFATC4, RHBDD1, CARMIL2, HERC4, KGD4, SRSF5, SHISA9, TNFRSF1A, TMEM260, PODXL2, EIF4ENIF1, RNF6, AIF1L, ABHD13, CEP131, PTPN11, PTTG1IP, DAP3, PSTK, FAM47E, CD55, ZNF569, NR2C1, GML,
RHOT2, CCDC117, TBCD, BICDL1, ADAM15, SMARCA4, ZCWPW2, JRK, RAPGEF6, SLC25A5, ZNF688, NEO1, NDUFAF8, PSMD4, NPC2, CFAP119, PPP1R18, RNF183, NDUFAF6, AKAP13, CUL1, PDZK1, FBXL8, MKLN1, SRSF3,
CATSPERQ, MCRIP2, RPL12, CHURC1-FNTB, HSP90AB1, RNF38, DAAM2, MAP3K7, DSG2, CEMIP, CPT2, NEURL3, KRI1, SERPINB9, IGSF3, TBC1D19, CFL1, PRND, STAT6, SLC24A3, TADA3, BCL7C, ANKS6, SEC22C, CYB5B,
NET1, NTF4, UBQLN4, DYRK4, ATP6V1C2, NELFA, KDM6B, ZNF609, PLCB4, DBNDD1, B4GAT1, FOXN3, TEX38, LDHD, SLC6A9, GRAMD1A, EXOSC8, CAPS2, FHOD1, ASPH, MTUS1, KLK13, MCL1, CRISP2, PRELID1,
NOM1, MEN1, PTPN5, CTU2, ARFIP1, C14orf132, B2M, SRSF1, ADGB, SMARCD1, OSBPL11, POLR1D, FIBP, SGK1, TBC1D14, PRIM1, CPSF6, FTH1, ZNF524, H2BC12, STX4, MGAT1, SCNM1, NQO2, ARPC1B,
ALG11, RAB11B, FNIP2, TRIO, NME2, RPL6, SLC22A4, MBOAT1, FUS, TESK1, GRIN1, CA14, BBOF1, USP38, ARHGAP10, TRIM16L, ADPRH, ZDHHC11B, HIVEP1, GSTM4, AIMP2, CENPH, TTC12, FLT3LG, RNF168,
ZNF704, SLC2A9, IL34, TLCD3B, SLC47A1, ZNF358, CTRB2, MTHFD1L, PTPN22, SEC31A, TCEANC, CDC73, CDH26, WIPF1, SNTB2, EFCAB11, H1-4, CEP89, MED26, ZFP14, RIMS4, NEK6, SCNN1G, ZC3H18, SPATA20,
PLEKHA7, POR, GTF3C2, TFRC, ACADM, TGFBI, C12orf76, CYTH1, TMEM63B, KLF7, GSTM2, LY6L, GPD1, ARHGEF39, ST7, PAPOLB, CLCN6, CYB561D1, ARPC5L, CAMKK2, TFR2, DHODH, PEX26, AHSA2P, SDK2,
SPATS2, CLK3, CRIPAK, UBE2E3, UTS2B, ZBTB9, MED30, CPPED1, MECP2, CYREN, TTC21B, GTF2H1, SRI, ZIC4, GAL, CDK5RAP2, KAZALD1, MYO10, ABCG4, SLC35B2, FST, MATCAP1, FASTKD4, ZNF799, TWIST1,
TMEM129, CCT5, TNRC6C, TRUB2, ALDH4A1, PHF5A, CETN3, HAT1, LUC7L2, KPNA7, PRPF4, UBE2L5, CFAP100, PDZD7, ARL10, ORMDL3, AKAP11, SH3BGR, CYP1B1, ARID4A, IFRD1, MYCBP, AKAP1, SFXN3, NCMAP,
P3H3, DRAM2, NLK, SELENOM, C5orf15, GCC1, SEMA3F, PDE9A, TOR1AIP1, SMO, RFX1, DOP1B, NCS1, NECTIN2, ACVR1B, SLCO4A1, GPSM2, CHD1L, SLC12A9, BSCL2, CEP85, UGCG, NCOR1, TAFA2, PCOLCE,
FAM25C, HEATR5A, ATP1A1, ARHGEF19, OPALIN, KLHL20, ODAD1, PHOSPHO1, AKR1A1, SKA3, DCP1B, VSTM2A, MYO5C, MPPED2, MRPS27, CTSZ, ZBTB21, CFAP251, POLR3G, SPMAP2, MYO9A, ZNF850, CENPW, KRIT1, BMP7,
POLR1B, SPTBN4, HILPDA, ITPK1, CYP24A1, PTBP3, MCRS1, SMARCAL1, ZC3HC1, ADCY4, MRPL55, CA12, SUCLA2, TMEM134, INTS5, NPHS2, USH1G, CD9, FBLN1, DPY19L4, USP36, TBXAS1, HSPA6, KLK6, PKN1,
GATAD2A, HDAC4, CTTN, SEMA3C, BCAS4, NCAPG2, SOHLH2, DRAP1, BLVRB, DAZAP2, COPS3, ZNF219, TDRKH, C1GALT1C1L, FLOT2, LTBP3, EMC8, DNAAF4, OLA1, NOL3, NADSYN1, SLC27A2, BCL7B, PLEKHA1, NAPEPLD,
FXR1, PPM1N, PIP5KL1, PMS2, RANBP1, FOXO3, PLIN2, KIAA1614, GMPR2, NDUFV1, TRPC3, PTGES2, INKA2, ALKBH4, TLE4, ZNF140, CPSF7, RAD18, PCBD1, SNX10, MRPL44, CDR2, ARHGAP23, AP4E1, SIDT2,
IL15RA, EZH2, ZNG1E, KIFAP3, ZNF331, PLXNB2, RPL21, WDR45B, C16orf95, SLIRP, TCTN1, SLC35A4, PRKAG2, ANKRD2, MAPK1IP1L, EEF1AKMT2, CCDC174, KIFC2, SRD5A3, SAMD14, MYD88, LMF1, FAAH, CLPP, XPA,
EPS15L1, SHLD3, CNBD2, MYEF2, SLC31A2, ZDHHC7, CORO7-PAM16, PIK3R3, PPFIA4, PCLAF, RESP18, CEP70, CERS5, S100A11, MRS2, SGSM3, ZNF500, LTBP2, TCF25, KCNS3, RNF43, CD24, ARRDC1, RAD21L1, CMTR1,
SSH3, KCTD9, CHTF18, CLINT1, SLC52A2, ALDH3B1, PAQR3, THSD4, BSG, RPS6KB1, SERPINA1, ZER1, NEK1, RMP64, RGS9, PBX1, PDLIM3, CLUH, CLNS1A, LOC645967, SUPT4H1, TAGLN2, NSD1, CHKA, REEP1,
MMP25, NAA50, SYPL1, SURF6, ACADVL, ACSS2, NBPF12, PGLYRP2, CYB5R1, TRAPPC13, SACK1H, PAK1, THOC3, CORO2A, COG8, MUC12, SLC25A26, TSTD2, NOXA1, MAP2K3, GCN1, MRPL11, NBR1, CPEB3, PRR12,
CLN3, AMZ1, FADS2, TBX2, E2F8, DAXX, SLC25A36, MTBP, SLC7A1, DPH7, PFDN5, MBD4, NOTCH2NLA, MTRF1, CLN8, RTF2, MCMDC2, TMPRSS3, CCNB2, GSK3A, FAHD1, SLC19A1, ERP29, RNPS1, TBL1XR1,
NAA60, CPA5, ZNF514, ESR1, RPF2, ASAP2, ZNF366, SLC45A3, EIF2B1, ATG5, TWF1, ZNF274, PICALM, CDC25B, ZC3H4, ZDHHC22, JAKMIP3, FBXO46, EIF3B, PMEPA1, SUMF2, RASSF5, PPP1R3F, CUL9, RTN2,
INTS2, ANKRD35, SLC9A6, SBDS, MCCC1, CSDE1, SRSF11, STXBP1, KASH5, ZNF575, ETNK2, METTL2B, TSPAN3, FSTL1, HELLS, YPEL5, FERMT1, TMEM186, GPHRB, ABHD2, NEIL1, GDPGP1, MDN1, SERTAD2, GAS6,
NHSL1, PVR, NTAN1, MED4, ANXA6, AHCYL1, ENY2, POMT2, PDE6D, SPPL2A, UCP2, HPS5, ATP2C2, NCAM2, SEMA4D, CPAP, RNMT, TSPAN9, ZKSCAN2, THAP10, ATP11A, DDX21, MAPK6, ZFP1, PPFIA3,
COX8C, RGP1, PRDM10, ELMOD2, METTL26, MROH6, ZSCAN32, DESI2, ZKSCAN7, DOK7, KLC1, SYNCRIP, EPRS1, TES, FBRS, ZDHHC21, TNK2, DTNB, GNG5, NACA2, SKA1, GNB1L, MALSU1, TKFC, TMEM105,
EHD2, ADIRF, ATP7B, AMPD2, ZDHHC17, MET, UTP3, MAP4K4, CIBAR1, ASCC1, PARP1, NSUN3, LUC7L, FBXW11, PITPNC1, HELZ2, CEP350, C11orf98, TMEM106B, KLF15, DYNC2I2, RPS6KA2, CACNB2, HDHD3, XAF1,
PITRM1, RAI1, ATP6V0C, METTL25B, DRC10, PDCD6IP, GDPD5, ZNF101, CLDN16, CFAP221, RAB11FIP3, APLP1, SLC25A22, CKB, ANXA9, CCN5, BPIFB1, RADIL, ECSIT, KIDINS220, CHST12, OCIAD2, ZNF200, SYT1, BAD,
USP37, GABPB2, CDC42BPB, FSD1, CNOT1, MRPL32, HSH2D, SACK1A, NRXN2, CYP51A1, CCDC59, SAP130, PROSER2, KPNA1, PHLDB1, EVL, TRAPPC9, IK, ARHGAP39, BIN1, CRACDL, RAPSN, LAD1, CDC23, CDT1,
BTBD1, FOXN2, DNAJB2, TRIM6-TRIM34, MGAT4B, ZFP69, AKT1, SCN8A, ERG28, CCDC88C, UTRN, STARD10, FOXA1, ALDOA, TRIM37, DSCAM, AIDA, INO80E, GALNT12, SERINC5, C1orf162, THOP1, RHBDF2, RNF34, COL9A3,
SLC12A8, RAB43, DUSP8, EIF5, ATP8B4, DLD, PPA2, CTTNBP2NL, GNB5, SPATA6, NMRAL1, LNX2, MGST2, SGSH, TRIM45, ESRRA, ZNF792, B4GALNT2, BHLHA15, GPR85, SNX14, SRRM2, SGPL1, ERICH5, ZCCHC2,
VPS13B, RBL2, SPRED2, GRIP2, RAB1B, HAPSTR1, TTC14, CEP95, AP4M1, ASCC2, LRCH1, PCMTD2, CASP7, ODF1, UBE2G2, NDUFS2, ZNF511, ZNF787, SPTB, ZFYVE28, PLEKHA6, TIPE2, P2RX7, TM7SF3, ATOSA,
MED14, NUF2, MAGI3, RPS6, PDCD2, DCAF10, CYC1, ANAPC16, MAST3, SSR3, MYO19, HSF2BP, DLG4, NTHL1, ASMTL, VASN, ZNRF1, WDR59, ACER1, SULT1A1, ADARB1, SPRY4, JUP, TSTD1, MCM9,
APH1B, IPO4, ANKRD1, TP53BP2, FGD6
